# polycystic kidney disease 3

Organism: Caenorhabditis elegans
Source: Alliance of Genome Resources disease annotations
Evidence codes: IEA electronic annotation

A autosomal dominant polycystic kidney disease that has material basis in autosomal dominant inheritance of mutation in the GANAB gene on chromosome 11q12.3.

Associated genes (2):
- aagr-4 (Glycoside hydrolase family 31 N-terminal domain-containing protein): implicated via orthology, IEA based on GANAB (Hsa)
- aagr-3 (Glucosidase II subunit alpha): implicated via orthology, IEA based on GANAB (Hsa)

Identifier: DOID:0110860
Synonyms: adult polycystic kidney disease, type 3; adult polycystic kidney disease, type III; APKD3; PKD3; polycystic kidney disease 3 with or without polycystic liver disease
Parent terms: is a autosomal dominant polycystic kidney disease
